Regulon: HB53 binding targets (part 2 of 2)
Species: Arabidopsis thaliana
Database: Plant Cistrome DAP-seq (O'Malley et al. 2016)
Family: HB
Product: homeobox 53
GEO sample: GSM1925334
Assay: DAP-seq on native, methylated leaf genomic DNA
Peaks: 11450
Target rule: peak summit from 1,000 bp upstream to 200 bp downstream of the gene start

Genes with a peak near their start, continued:
AT4G17900, AT4G17975, AT4G17998, AT4G18000, AT4G18180, AT4G18205, AT4G18260, AT4G18380, AT4G18395, AT4G18570, AT4G18670, AT4G18823, AT4G18840, AT4G18920, AT4G19160, AT4G19220, AT4G19410, AT4G19450, AT4G19500, AT4G19670, AT4G19750, AT4G19860, AT4G19940, AT4G20080, AT4G20200,
AT4G20390, AT4G20460, AT4G20470, AT4G20820, AT4G21215, AT4G21216, AT4G21570, AT4G21630, AT4G21640, AT4G21745, AT4G21895, AT4G21920, AT4G21930, AT4G21970, AT4G22120, AT4G22170, AT4G22212, AT4G22214, AT4G22440, AT4G22485, AT4G22610, AT4G22650, AT4G22720, AT4G22730, AT4G22760,
AT4G22785, AT4G22870, AT4G23000, AT4G23040, AT4G23050, AT4G23110, AT4G23390, AT4G23432, AT4G23670, AT4G23740, AT4G23760, AT4G23895, AT4G23970, AT4G24100, AT4G24275, AT4G24565, AT4G24760, AT4G24790, AT4G25020, AT4G25160, AT4G25250, AT4G25400, AT4G25610, AT4G25620, AT4G25845,
AT4G25920, AT4G26255, AT4G26280, AT4G26385, AT4G26390, AT4G26470, AT4G26483, AT4G26485, AT4G26630, AT4G26650, AT4G26660, AT4G27300, AT4G27450, AT4G27595, AT4G27652, AT4G27740, AT4G27745, AT4G27810, AT4G27850, AT4G27870, AT4G28030, AT4G28085, AT4G28330, AT4G28397, AT4G28450,
AT4G28460, AT4G28703, AT4G28740, AT4G28840, AT4G28920, AT4G28930, AT4G29270, AT4G29440, AT4G29620, AT4G29640, AT4G29700, AT4G29750, AT4G29960, AT4G30020, AT4G30090, AT4G30150, AT4G30230, AT4G30350, AT4G30410, AT4G30740, AT4G30770, AT4G30990, AT4G31130, AT4G31470, AT4G31480,
AT4G31510, AT4G31650, AT4G31680, AT4G31875, AT4G31930, AT4G32020, AT4G32090, AT4G32100, AT4G32285, AT4G32295, AT4G32375, AT4G32800, AT4G32950, AT4G33070, AT4G33700, AT4G33710, AT4G33720, AT4G33730, AT4G33740, AT4G33800, AT4G33830, AT4G33905, AT4G33985, AT4G34380, AT4G34420,
AT4G34480, AT4G34555, AT4G34910, AT4G35070, AT4G35240, AT4G35270, AT4G35410, AT4G35670, AT4G35690, AT4G35710, AT4G35785, AT4G36268, AT4G36370, AT4G36580, AT4G36700, AT4G36750, AT4G36790, AT4G36988, AT4G37080, AT4G37100, AT4G37225, AT4G37235, AT4G37250, AT4G37280, AT4G37480,
AT4G37510, AT4G37660, AT4G37690, AT4G37820, AT4G38520, AT4G38540, AT4G38660, AT4G38690, AT4G38860, AT4G38900, AT4G39040, AT4G39190, AT4G39270, AT4G39361, AT4G39404, AT4G39420, AT4G39600, AT4G39720, AT4G39745, AT4G39753, AT4G39795, AT4G39840, AT4G39930, AT4G40011, AT5G01075,
AT5G01215, AT5G01230, AT5G01250, AT5G01280, AT5G01290, AT5G01300, AT5G01320, AT5G01365, AT5G01380, AT5G01660, AT5G01710, AT5G01712, AT5G01720, AT5G01740, AT5G01800, AT5G02170, AT5G02180, AT5G02230, AT5G02240, AT5G02330, AT5G02350, AT5G02480, AT5G02550, AT5G02580, AT5G02860,
AT5G02890, AT5G02930, AT5G03010, AT5G03310, AT5G03345, AT5G03435, AT5G03500, AT5G03510, AT5G03550, AT5G03700, AT5G03820, AT5G03830, AT5G03930, AT5G03995, AT5G04020, AT5G04250, AT5G04386, AT5G04440, AT5G04460, AT5G04480, AT5G04830, AT5G04840, AT5G04860, AT5G05060, AT5G05070,
AT5G05230, AT5G05250, AT5G05280, AT5G05282, AT5G05330, AT5G05360, AT5G05450, AT5G05570, AT5G05598, AT5G05600, AT5G05890, AT5G06050, AT5G06060, AT5G06280, AT5G06480, AT5G06490, AT5G06770, AT5G06800, AT5G07030, AT5G07322, AT5G07410, AT5G07420, AT5G07571, AT5G07580, AT5G07675,
AT5G07770, AT5G07800, AT5G07820, AT5G08220, AT5G08240, AT5G08440, AT5G08520, AT5G08570, AT5G09210, AT5G09460, AT5G09461, AT5G09462, AT5G09463, AT5G09490, AT5G09850, AT5G09880, AT5G09960, AT5G09975, AT5G09976, AT5G10190, AT5G10210, AT5G10540, AT5G10560, AT5G10570, AT5G10770,
AT5G10890, AT5G10960, AT5G10990, AT5G11000, AT5G11010, AT5G11080, AT5G11310, AT5G11850, AT5G11910, AT5G12000, AT5G12060, AT5G12323, AT5G12900, AT5G13500, AT5G13560, AT5G13660, AT5G14350, AT5G14360, AT5G14430, AT5G14480, AT5G14500, AT5G14510, AT5G14680, AT5G14710, AT5G14940,
AT5G15120, AT5G15180, AT5G15200, AT5G15260, AT5G15265, AT5G15480, AT5G15570, AT5G15700, AT5G15710, AT5G15750, AT5G16090, AT5G16110, AT5G16140, AT5G16340, AT5G16590, AT5G16730, AT5G16930, AT5G17010, AT5G17200, AT5G17210, AT5G17440, AT5G17630, AT5G17720, AT5G17900, AT5G18130,
AT5G18260, AT5G18310, AT5G18400, AT5G18403, AT5G18404, AT5G18550, AT5G18980, AT5G19050, AT5G19490, AT5G19500, AT5G19580, AT5G19630, AT5G19740, AT5G19875, AT5G20110, AT5G20670, AT5G20700, AT5G20736, AT5G20740, AT5G20860, AT5G20885, AT5G20970, AT5G21100, AT5G21950, AT5G22070,
AT5G22270, AT5G22315, AT5G22390, AT5G22560, AT5G22608, AT5G22810, AT5G22890, AT5G22930, AT5G22990, AT5G23490, AT5G23540, AT5G23550, AT5G23640, AT5G23650, AT5G23700, AT5G23750, AT5G23840, AT5G23900, AT5G23903, AT5G24000, AT5G24010, AT5G24206, AT5G24260, AT5G24318, AT5G24600,
AT5G24650, AT5G24680, AT5G24760, AT5G24870, AT5G24890, AT5G25170, AT5G25280, AT5G25310, AT5G25530, AT5G25590, AT5G25930, AT5G26010, AT5G26146, AT5G26290, AT5G26300, AT5G26622, AT5G26692, AT5G26840, AT5G26890, AT5G26970, AT5G27330, AT5G27340, AT5G27370, AT5G27430, AT5G27850,
AT5G27930, AT5G28050, AT5G28300, AT5G28442, AT5G28470, AT5G28720, AT5G28910, AT5G32440, AT5G32470, AT5G33370, AT5G34869, AT5G35200, AT5G35370, AT5G35375, AT5G35405, AT5G35460, AT5G35525, AT5G35540, AT5G35570, AT5G35603, AT5G35605, AT5G35732, AT5G35926, AT5G35930, AT5G35940,
AT5G35945, AT5G35995, AT5G36000, AT5G36130, AT5G36200, AT5G37440, AT5G37473, AT5G37474, AT5G37478, AT5G37520, AT5G37530, AT5G37540, AT5G37710, AT5G37790, AT5G37890, AT5G37980, AT5G38020, AT5G38200, AT5G38270, AT5G38500, AT5G38690, AT5G38750, AT5G38900, AT5G38905, AT5G38920,
AT5G38980, AT5G39000, AT5G39220, AT5G39365, AT5G39370, AT5G39480, AT5G39630, AT5G40080, AT5G40270, AT5G40630, AT5G40720, AT5G40900, AT5G41350, AT5G41614, AT5G41630, AT5G41750, AT5G42210, AT5G42223, AT5G42232, AT5G42320, AT5G42370, AT5G42504, AT5G42530, AT5G42591, AT5G42660,
AT5G42690, AT5G43030, AT5G43040, AT5G43150, AT5G43540, AT5G43620, AT5G43670, AT5G43710, AT5G43720, AT5G43730, AT5G43740, AT5G43830, AT5G43870, AT5G43930, AT5G43960, AT5G44010, AT5G44020, AT5G44060, AT5G44250, AT5G44350, AT5G44410, AT5G44572, AT5G44578, AT5G44580, AT5G44590,
AT5G44820, AT5G44830, AT5G44860, AT5G44910, AT5G44990, AT5G45030, AT5G45120, AT5G45275, AT5G45510, AT5G45540, AT5G45650, AT5G45840, AT5G45880, AT5G46070, AT5G46100, AT5G46150, AT5G46170, AT5G46325, AT5G46580, AT5G46600, AT5G46610, AT5G46890, AT5G46900, AT5G47060, AT5G47070,
AT5G47180, AT5G47380, AT5G47480, AT5G47540, AT5G47890, AT5G47940, AT5G47970, AT5G48220, AT5G48280, AT5G48290, AT5G48420, AT5G48460, AT5G48595, AT5G48657, AT5G48660, AT5G48960, AT5G49140, AT5G49152, AT5G49280, AT5G49370, AT5G49870, AT5G49990, AT5G50050, AT5G50060, AT5G50170,
AT5G50335, AT5G50340, AT5G50345, AT5G50360, AT5G50361, AT5G50760, AT5G50840, AT5G51105, AT5G51260, AT5G51340, AT5G51740, AT5G51845, AT5G51880, AT5G51910, AT5G52130, AT5G52150, AT5G52280, AT5G52420, AT5G52430, AT5G52495, AT5G52500, AT5G52670, AT5G52730, AT5G52740, AT5G52840,
AT5G53020, AT5G53100, AT5G53140, AT5G53144, AT5G53320, AT5G53330, AT5G53380, AT5G53486, AT5G53500, AT5G53780, AT5G53940, AT5G53960, AT5G54010, AT5G54067, AT5G54145, AT5G54200, AT5G54215, AT5G54340, AT5G54360, AT5G54400, AT5G54560, AT5G54790, AT5G55140, AT5G55180, AT5G55410,
AT5G55530, AT5G55560, AT5G55770, AT5G55856, AT5G55900, AT5G56040, AT5G56460, AT5G56770, AT5G56840, AT5G56850, AT5G56960, AT5G57035, AT5G57060, AT5G57270, AT5G57400, AT5G57610, AT5G57625, AT5G57670, AT5G57785, AT5G57830, AT5G57960, AT5G57970, AT5G58340, AT5G58390, AT5G58410,
AT5G58412, AT5G58900, AT5G59130, AT5G59140, AT5G59360, AT5G59490, AT5G59500, AT5G59530, AT5G59732, AT5G59760, AT5G59770, AT5G59845, AT5G60000, AT5G60010, AT5G60022, AT5G60090, AT5G60320, AT5G60370, AT5G60470, AT5G60553, AT5G60805, AT5G61140, AT5G61170, AT5G61190, AT5G61240,
AT5G61290, AT5G61300, AT5G61340, AT5G61345, AT5G61370, AT5G61510, AT5G61590, AT5G61970, AT5G62110, AT5G62350, AT5G62370, AT5G62420, AT5G62440, AT5G62460, AT5G62620, AT5G62623, AT5G62627, AT5G62780, AT5G63060, AT5G63063, AT5G63065, AT5G63080, AT5G63120, AT5G63130, AT5G63190,
AT5G63220, AT5G63270, AT5G63280, AT5G63940, AT5G63960, AT5G64320, AT5G64420, AT5G64430, AT5G64550, AT5G64552, AT5G64816, AT5G65166, AT5G65180, AT5G65205, AT5G65207, AT5G65250, AT5G65320, AT5G65590, AT5G65650, AT5G65660, AT5G65880, AT5G66050, AT5G66550, AT5G66590, AT5G66650,
AT5G66658, AT5G66710, AT5G66817, AT5G66960, AT5G67050, AT5G67170, AT5G67490, AT5G67540, AT5G67550, AT5G67610, ATA27, ATATH8, AtCDC48C, ATCSLB05, ATG12A, ATG18H, ATGA2OX3, ATGRIP, ATH1, AtIPCS2, ATK3, ATK4, ATL4, ATL63, ATL9,
ATM, ATML1, AtMYB103, ATPC1, ATPD, ATPMEPCRB, AtPOT1b, ATRER1A, AtS40-3, ATSK12, ATSPS4F, ATXR2, ATZW10, AUD1, AUF2, AUG4, AUG7, AXR3, AXS1, AXS2, BAG1, BAG2, BAG5, BAM1, BAS1,
BASL, BBX12, BBX14, BBX15, BBX21, BBX27, BBX28, BCA4, BDG1, BEE2, BEH2, BEL1, BEN1, BFT, BG3, BGAL1, BGAL12, BGAL8, BGLU18, BGLU21, BGLU22, BGLU25, BGLU27, BGLU3, bHLH115,
BIL4, BIN4, BIP3, BLH1, BLH11, BLH8, BNQ2, BON3, BOR1, BRCC36A, BRX-LIKE3, BSK1, BSK2, BSL3, BSM, BSMT1, BST1, BSU1, BTI3, BTR1L, BUD2, BZIP17, bZIP4, BZIP60, bZIP7,
BZIP9, CAD5, CAD9, CAF1, CAF1a, CAF1b, CAK4, CAL, CALS1, CAM2, CAM6, Cand1, Cand2, Cand3, CARB, CAT6, CAT8, CAX3, CAX7, CBL9, CCB4, CCD7, CCL, CCR1, CCR2,
CDC2, CDC20.2, CDEF1, CDKD1;1, CDPK19, CEP1, CEP2, CEP3, CER3, CER4, CES101, CESA1, CESA10, CESA2, CESA6, CHIA, CHR24, CHX15, CHX17, CHX23, cICDH, CID3, CIP1, CIP7, CIPK12,
CIPK22, CIPK23, CIPK25, CIPK26, CIPK5, CIPK8, CIPK9, ckl10, CKL13, CKX3, CLC-A, CLC-B, CLC2, CLE12, CLE14, CLE21, CLE27, CLE44, CLE8, CLL2, CM3, CML11, CNBT1, CNGC1, CNGC17,
CNGC18, CNGC3, CNGC4, CNX7, COBL6, COPT2, COPT3, COR27, COR413-PM2, COR47, COX19-2, CP1, CPC, CPD, CPK21, CPK26, CPK4, CPK6, CPL3, CRCK1, CRCK2, CRCK3, CRF11, CRF2, CRK25,
CRK37, CRR2, CRR28, CRU2, CS26, CSLA03, CSLB02, CSLB04, CSLC12, CSN5A, CSY1, CTF2B, CTL2, CUL4, CVL1, CW14, cwINV4, cwINV6, CYC3B, CYCA3;4, CYCB2;1, CYCD6;1, CYCP3;2, CYCP4;2, CYN,
CYP705A1, CYP705A19, CYP705A33, CYP706A1, CYP706A2, CYP706A7, CYP709B1, CYP710A1, CYP710A3, CYP711A1, CYP714A1, CYP71A18, CYP71A19, CYP71A25, CYP71B11, CYP71B2, CYP71B25, CYP71B26, CYP71B30P, CYP71B35, CYP71B37, CYP71B5, CYP71B7, CYP72C1, CYP76C4,
CYP77B1, CYP78A10, CYP78A5, CYP78A6, CYP78A7, CYP79C2, CYP81D3, CYP81F4, CYP82C4, CYP82F1, CYP84A4, CYP86A7, CYP90D1, CYP94B2, CYP94D2, CYP96A1, CYP96A4, CYP96A9, CYS2, CYSB, CYSD2, DA1, DAD2, DAR6, DCL4,
DCP2, DD18, ddf2, DDI1, DEAR3, DEG4, DELTA-TIP, DES-1-LIKE, DES1, DFR, DGD2, DGK3, DGL, DIC2, DIN4, DIR6, DL1D, DML1, DML2, DML3, DMS3, DND1, DOF2.4, DOF4.3, DPA4,
DRD1, DRT100, DUR3, E12A11, EBS, EC1.4, ECA2, ECR1, EDA32, EDA39, EDD1, EDS5, EGL3, EIF3A, EIF3C, eIF6A, eIFiso4G2, EIL3, ELF4-L2, ELP, EMB1030, emb1138, emb1211, EMB140, emb1441,
EMB175, EMB1895, emb2171, EMB2247, EMB2296, emb2734, emb2739, EMB2758, EMB3129, EMB3135, EME1B, EML2, ENODL12, ENODL14, ENODL8, ENP, ENT6, EOL1, EP1, EPS1, ERCC1, ERD10, ERD6, ERD7, ERF14,
ERF2, ERF53, ERF6, ERF8, ERL1, ESE2, ESE3, ESL1, ETT, EXL6, EXO70A1, EXO70D1, EXO70D2, EXO70F1, EXO70H5, EXP3, EXPA17, EXPA7, FAAH, FAB1A, FAD6, FAH1, FAR1, FAS2, FBH3,
FBS1, FBS3, FD3, FED A, FHA2, FHY1, FIE, FIM5, FIP1, FIS1B, FKBP13, FLA15, FLA7, FLC, FLS3, FLS5, FMO GS-OX1, FMO1, FOLK, FRB1, FRI, FRUCT5, FSD2, FT, FTRA1,
FU, FUC95A, FUS12, FUT12, FUT4, FUT9, G-TMT, G18F, GA20OX3, GA2OX6, GA2OX8, GA3OX1, GAD, GAE5, GALS3, GAMMA-VPE, GASA4, GASA5, GATA12, GATA14, GATA27, GATL10, GAUT11, GAUT14, GCR1,
GDI1, GDI2, GDPD2, GDU2, GDU4, GEM, GEX2, GH9B10, GH9B12, GH9B6, GID1B, GIK, GLC, GlcNAc1pUT1, GLDP1, GLIP1, GLL22, GLP4, GLP5, GLR2.2, GLTP1, GLTP2, GLTP3, GLX2-1, GLX2-4,
GLYI4, GLYR1, GME, GNL2, GolS1, GolS4, GONST3, GONST4, GPAT1, GPAT4, GPDHp, GRF11, GRF2, GRF3, GRL, GRP23, GRX480, GRXS17, GS2, GSL03, GSL8, GSR 1, GSTF10, GSTF14, GSTU11,
GSTU19, GSTU23, GSTU26, GSTU28, GSTU3, GT2, GT72B1, GTB1, GTG1, GulLO3, GulLO5, GulLO7, GUN1, GUS3, H2AXA, HA1, HAC2, HAC4, HAC5, HAI3, HAT1, HAT2, HB-2, HB22, HB25,
HB30, HB32, HB33, HB4, HB6, HCC2, HCF106, HCF109, HCF152, HCF208, HDA6, HDA7, HDG11, HDG3, HDG8, HDT4, HEMA1, HEMG2, HEN1, HERK1, HEXO2, HFR1, HIK, HIPP21, HIPP22,
HIT3, HK5, HO2, HO4, HOL1, HP6, HR4, HSF4, HSFA6A, HSFB3, HSFC1, HSL1, HSP101, HSP81-3, Hsp81.4, Hsp89.1, HT1, HTA11, HTA12, HTA6, HWS, HXK1, HXK2, HYD1, HYL1,
IAA11, IAA14, IAA15, IAA16, IAA6, IAA8, IAMT1, IAR3, IBM1, IBR5, ICE1, ICK3, ICK5, ICR1, IDD11, IDD2, IDL1, IGMT1, IGMT2, IGPD, IIL1, IMD1, IMP4, IMPA-5, INT1,
INT4, IOS1, IP5PI, IPK1, IPP1, IQD1, IQD29, IQD5, IRT2, IRX12, IRX14, IRX3, ISA1, J2, JAL22, JAL23, JAL31, JAL33, JAL34, JAZ3, JAZ4, KAI2, KASI, KCO6, KCS21,
KCS8, KEA2, Kin3, KIPK, KLCR2, KNAT3, KOB1, KOM, KRP2, KT1, KUF1, LAC1, LAC11, LAC17, LAC7, LAC8, LAF1, LAG1, LAG13, LAS, LAX3, LBD14, LBD16, LBD20, LBD29,
LBD32, LBD35, LBD37, LBD5, LBD9, LCR, LCR18, LCR2, LCR21, LCR22, LCR24, LCR26, LCR28, LCR29, LCR3, LCR30, LCR38, LCR4, LCR41, LCR45, LCR46, LCR47, LCR48, LCR59, LCR6,
LCR69, LCR7, LCR73, LCR75, LCR76, LCR81, LCR83, LCR86, LDL2, LEA18, LECRKA4.2, LEP, LEW3, LGT9, LHCA2, LHCB2.1, LHCB3, LHT1, LHT2, LINC2, LINC3, LNG2, LOG9, LOL1, LON4,
LOV1, LOX4, LOX5, LPP3, LpxD1, LRR XI-23, LSH2, LSH5, LSH6, LSH7, LSH9, LSM1B, LSM6A, LSU2, LSU3, LSU4, LTP, LTP2, LTP4, LUL4, LUP1, LUP2, LUP5, LysoPL2, MAC5C,
MAD2, MAN1, MAPKKK14, MAPKKK15, MAPKKK20, MAPR3, MCM10, MCM2, MDAR4, MDHAR, MDP40, MEE34, MEE66, MEF7, MEO, MES10, MES16, MES17, MGP1, MGT1, MGT2, MIF3, MIOX4, MIR156f, MIR162b,
MIR163, MIR164c, MIR165b, MIR167a, MIR167c, MIR168a, MIR172c, MIR2111a, MIR2111b, MIR397a, MIR397b, MIR400, MIR405a, MIR823, MIR857, MIR865, MIR866, MIR869, MIRO2, MKK7, MKP1, MKS1, ML2, ML5, MLO2,
MLO6, MLP28, MLP329, MLP34, MLP423, MLP43, MMT, MO1, MOB1-like, MPK20, MRH1, MS2, MSI3, MSL4, MSR1, MSS1, MT2A, MTM1, MTN1, MUB1, MUB5, MUR1, MUS81, MYB105, MYB114,
MYB115, MYB116, MYB119, MYB122, MYB22, MYB26, MYB28, MYB29, MYB3, MYB30, MYB34, MYB36, MYB37, MYB39, MYB4, MYB40, MYB42, MYB43, MYB45, MYB55, MYB64, MYB76, MYB83, MYB86, MYB94,
MYBC1, MYBR1, MYC2, MYC3, NAC007, NAC012, NAC014, NAC019, NAC023, NAC036, NAC038, NAC042, NAC050, NAC052, NAC058, NAC074, NAC077, NAC083, NAC088, NAC096, NAC1, NAC3, NAC6, NADK3, NADP-ME2,
NAGS1, NAMT1, NAPRT2, NAS3, NAS4, NAXT1, NCED3, NCED6, NCED9, NDA2, NDB3, NdhS, NdhT, NDPK1, NEK2, NEK3, NEK6, NF-YA1, NF-YA3, NF-YA6, NF-YC10, NF-YC5, NF-YC6, NF-YC8, NFU1,
NFU2, NFU3, NGA2, NGA3, NHL2, NHO1, NHX2, NHX3, NHX5, NIC1, NIK2, NIP4;1, NIP5;1, NIP6;1, NLP1, NOGC1, NOI, NOL, NPC1, NPC3, NPC6, NPG1, NPGR1, NPH4, NPR1,
NPU, NRPB4, NRPB9B, NRPE3B, NRS/ER, NRT1.6, NRT2.3, NS1, NSH3, NSL1, NST1, NTL, NTMC2T6.2, NTRA, NUDT17, NUDT20, NUDX15, OBP1, OBP2, OEP80, OFP13, OFP15, OMT1, OMTF3, OPT5,
ORA47, ORP1D, ORP4B, ORTHL, OSB3, OTP81, OXP1, OZF2, p24delta5, P5CS1, P5CS2, PAB1, PAB5, PAD3, PAE2, PAI2, PAL1, PAL2, PAO2, PAO5, PAP12, PAP18, PAP19, PAP3, PAP9,
PAR2, PARP1, PARVUS, PAT1, PBP1, pBRP2, PCS2, PDC3, PDCB1, PDE135, PDE327, PDF2.5, PDH-E1 BETA, PDIL1-2, PDK1, PDLP3, PDLP6, PDLP7, PDLP8, PEL1, PEN2, PEN3, PEP7, PEPR1, PER4,
PES2, PFD5, PFK1, PFK7, PFN2, PFS2, PGAZAT, PGDH, PGL4, PGLCT, PGR5, PGR7, PGSIP4, PGSIP5, PHB, PHB4, PHS1, PHT4;1, PHT4;2, PHT4;3, PHV, PI, PI4K GAMMA 7, PIF3, PIN1,
PIP1;5, PIP1A, PIP1C, PIP2B, PIPK10, PIRL4, PIRL5, PKDM7D, PKL, PLA2-ALPHA, PLC1, PLC9, PLDBETA2, PLDGAMMA1, PLL1, PLP1, PLP9, PLS, PLT1, PMD1, PME2, PME44, PME61, PMT1, PMT5,
POK2, POP2, POR, PP2-A12, PP2-A13, PP2-B12, PP2A-4, PPa4, PPI2, PPOX, PPR40, PRA1.B2, PRE5, PRF1, PRN, PROPEP1, PROPEP3, PROPEP4, PROPEP6, PRORP2, PRP4, PRXR1, PSB28, PSBY, PSD,
PSF1, PSI-P, PSK1, PSK3, PSK4, PSRP3/1, PTAC12, PTAC13, PTB3, PTF1, PTI1-4, PTL, PTM, PTR3, PUB18, PUB19, PUB25, PUB29, PUB45, PUB9, PUM10, PUM15, PUM23, PUP19, PUP4,
PUX2, PUX4, PXN, PYD1, PYK10, QRT1, QRT3, QUL2, QWRF2, QWRF4, RAB7A, RAB8, RABA1e, RABA2c, RABA2D, RABA5d, RAD51B, RALFL21, RALFL27, RAN4, RAP2.10, RAP2.2, Rap2.6L, RBE, RBL1,
RBL4, RBOH F, RBOHB, RBP-DR1, RBP31, RCAR3, RCD1, RD2, RD21A, RD21B, RD22, REF6, REV, REV3, RFO1, RFR1, RGA1, RGE1, RGL1, RGL2, RGLG2, RGP1, RGXT1, RH8, RHA1,
RHA2B, RHA3A, RHB1A, RHM1, RIC1, RIC10, RID2, RIN13, RIN4, RING1B, RK3, RKD3, RKP, RL6, RLK1, RLK902, RLP20, RLP30, RLP42, RNS1, ROPGAP3, ROPGEF12, ROPGEF13, ROPGEF3, ROT3,
ROT4, ROXY2, RPA, RPN13, RPT2a, RPT6A, RR17, RR2, RRA3, RRF, RS40, RSH3, RTFL12, RTFL14, RTFL3, RTFL5, RTFL6, RTV1, RUP2, RUXF, RWA1, RXF12, SAC8, SAG20, SAG21,
SAH7, SAM-2, SAP, SAUR21, SBE2.1, SBP1, SBP3, SBT3.12, SBT3.5, SBT4.12, SBT4.13, SBTI1.1, SC3, SCAMP3, SCAMP5, SCD1, SCE1, scpl1, SCPL11, SCPL12, scpl22, scpl28, scpl3, scpl44, SCPL45,
SCRL12, SCRL16, SCRL17, SCRL18, SCRL19, SCRL26, SCRL4, SDE3, SDG25, SDH8, SDR1, SDR2, SDR4, SEC1B, SEC61 BETA, SEP1, SEP3, SERAT1;1, SERAT2;1, SERK5, SERPIN1, SFH3, SFR2, SGP1, SGP2,
SGR5, SGS3, SGT1B, SHH1, SHM1, SIB2, SINAT2, SIP1A, SIP2;1, SIP4, SK 11, SK11, SKP2B, sks12, sks14, sks16, sks18, SKS2, SKS6, SLK1, SLK2, SLOMO, SLP3, SMG7, SNF4,
SNF7.1, SNF7.2, SNL3, SNOR111, SNRK2.2, SNRK2.5, SNRK2.7, SOB3, SOB5, SOG1, SOL1, SON1, SOT7, SPA4, SPH1, SPIK, SPL1, SPL9, SPO11-2, SPPL4, SPR1, SPS2, SPT16, SPX4, SPY,
SQD2, SQE6, SQP1, SQP2, SRF3, SRF6, SRF7, SRO1, SRS3, SSI2, SSL1, ST4A, ST4C, STI, STP1, STP2, STR16, SUB, SUC2, SUC5, SULTR1;1, SULTR1;3, SULTR2;1, SULTR3;5, SULTR4;1,
SUS4, SVL1, SVP, SWEET1, SWEET11, SWEET12, SWEET14, SWEET16, SWEET2, SWEET7, SWEETIE, SWI1, SWN, SWP, SYP132, SYP61, SYP71, SYTA, TAA1, TAC1, TAG1, TBL10, TBL18, TBL2, TBL23,
TBL25, TBL27, TBL28, TBL3, TBL39, TBL41, TBL9, TCP10, TCP11, TCP20, TCP3, TCP8, TCX2, TDP1, TET13, TET5, TET8, TET9, TFL1, TGA3, TGA4, TGA7, TH1, THIC, THO1,
TI2, Tic20-IV, TIFY8, TIM44-2, TINY2, TIP3;1, TIR1, TK1b, TKL, TL29, TLL1, TLP1, TLP10, TLP11, TMT2, TO1, TOC64-III, TOM22-V, TPK4, TPL, TPPF, TPPJ, TPR16, TPS10, TPS12,
TPS14, TPS8, TPST, TRB1, TRFL4, TRM11, TRM12, TRM21, TRM23, TRM26, TRM30, TRM8, TRM82, TRXF1, TSA1, TT1, TT5, TT8, TTA1, TTG1, TTL2, TTN7, TUA5, TUB1, TUB2,
U1-70K, UBC11, UBC22, UBC31, UBC37, UBP15, UBP16, UBP19, UBP3, UBP9, UCL1, UCNL, UEV1D-4, UGD3, UGP1, UGT71C1, UGT71C5, UGT71D1, UGT73B2, UGT73B3, UGT74B1, UGT74F2, UGT78D1, UGT78D2, UGT84A1,
UGT84A2, UGT84B2, UKL3, ULT2, UMAMIT14, UMAMIT22, UMAMIT26, UMAMIT27, UMAMIT32, UMAMIT33, UMAMIT36, UMAMIT38, UMAMIT4, UMAMIT45, UMAMIT46, UMAMIT47, UNE12, UNE9, UPL4, UPS5, URH1, UVR3, UXS3, UXS5, VAB3,
VAG2, VAMP725, VAR3, VCL1, VCS, VDAC2, VEP1, VFB2, VHA-A1, VHA-A2, VIM2, VIM3, VIM4, VND1, VPS24.1, VPS24.2, VPS60.2, VRN5, VSP1, VSP2, VSR6, VTC5, VTE5, WES1, WIN2,
WIP3, WLIM2a, WNK1, WNK7, WNK9, WOX11, WPP3, WRKY10, WRKY17, WRKY2, WRKY23, WRKY27, WRKY3, WRKY39, WRKY46, WRKY49, WRKY51, WRKY56, WRKY57, WRKY6, WRKY64, WRKY65, WRKY74, WSIP2, XCT,
XDH2, XIB, XPB2, XSP1, XTH14, XTH15, XTH2, XTH24, XTH7, XYP2, Y14, YLS9, YUC10, YUC3, YUC5, YUC7, YUC9, ZAR1, ZCF61, ZFN2, ZFP10, ZFP6, ZIFL1, ZIP1, ZIP2,
ZIP3, ZIP5, ZW2, ZW9
